Organism: Homo sapiens
Source: ChEA3 tissue library, endocrine glands
Content: genes co-expressed with the factor in samples of this tissue

Co-expressed genes (300):
GABRB2, KCNQ3, EPHA4, SLC27A6, NOD1, DOCK9, PTPRE, MXRA5, DTX4, TMPRSS4, SIPA1L2, PLEKHG1, RPL7L1P12, MCTP2, HYDIN2, ITGA9, COL8A2, IL33R, DAPK2, PDE5A, LAMA1, CRLF1, TANC1, LONRF2, MAP3K1,
TACSTD2, RP11-354B3.1, TMCC3, ANXA1, SHROOM4, ACVR1, LRP5L, CFI, TMEM163, AC005042.2, FYN, FAM20A, MGAT3, RP11-155N3.4, ATP13A4, PROS1, CYSLTR2, SAMD4A, ICAM5, B3GAT1, SIGLEC6, TGFBR1, RP11-437B10.1, DOCK3, FGFBP1,
SYTL5, SDC4, PARP14, ST3GAL5, CHN2, SNX1, GRB7, TIAM1, MPZL2, DSP, TCERG1L, SLC25A47P1, TMC6, ZHX2, MXRA8, PPL, SLPI, CDK5RAP2, GPCPD1, DUSP6, ADPGK, SGMS2, SPOCK2, ASAP2, SULF1,
RP4-809F18.1, EPS8, DUSP5, FMNL2, PTPRM, AFDN, STK32A, LRATD1, ADAMTS9, XPR1, MACF1, NAV2, NECTIN4, PKP4, PCNX2, DGAT2L6, NFE2L3, PLXNA2, KIAA1217, IKZF2, BICD1, CD55, TRIM22, GRAMD2B, C1orf116,
INHBB, PARP4, MKRN5P, PDE1A, GGT2P, ITGB4, RP11-812D23.1, MICAL2, CHST2, UACA, OR7E13P, EPHB3, RUNX1, PELI1, WARS1P1, KCNK5, NTAN1P3, NAB2, SPRING1, RAP1AP, TMEM43, ITPR3, MST1R, FAM111A, AWAT1,
PLS3, CTSC, SLC22A31, IL36R, EDEM1, CHMP4BP1, EMP1, LGALS3, MNMIP1, SLC34A2, CTSH, UNC5C, BHLHE41, RP11-342L8.2, CTC-493P15.2, NET1, RAPGEF3, GCNT1P3, TRAK2, AF131215.1, TMCC1, S100A6, DCSTAMP, PTK2B, MED13,
IGFBP5, RP11-312B8.2, CLDN10, MET, ZNF514, DUXB, UNC5CL, MUC16, SERPINA1, ALS2CL, OLR1, PCDH1, DOCK11, EFCAB13, PARP9, PLXNB1, TMPRSS6, CCDC148, TRIB1, TSC22D1, AKAP13, RBMS2, FBN3, SNX22, GRID1,
TP53BP2, TRPC5, DHRS3, NPC2, RAB11FIP1, THEMIS2, MTHFR, MFGE8, DOP1A, CLIC5, CFH, RP11-118B18.3, LRRC52, PRDM1, FUCA1, CA1, GLDN, LYST, OVCH1, SYTL1, ZNF652P1, PIBF1, AC006022.4, LRBA, BMP2KL,
PDLIM4, SLC39A10, HIP1, RP13-36G14.3, ZNF559-ZNF177, NHSL2, CPLANE1, ANKS6, PAPLN, HINT1P2, ICAM1, HYDIN, STAT2, CD300LF, RNF146, OGT, FAM43A, GALNTL6, RGL4, GSN, RARG, WTIP, NFKBIZ, CUBN, CLIP4,
CAND1, SPTAN1, APLP2, B3GNT3, GAPDHP39, UNC5B, OLFML2A, SETD5, ITGB7, GGT3P, HEATR9, TDRD10, AMY2B, HTR1DP1, NLRP1, OR7E2P, GJB3, COL8A1, MSANTD2, AGR2, PABPC1L, RP11-745A24.1, MYH10, AC005539.2, FOXQ1,
DDX3P1, POLR3DP1, BNIP3P30, GALNT7, BAZ2B, SCEL, GSTM3P2, TIA1, SPRY1, CLK1, RP11-193I22.2, ETV4, ARHGAP40, RUFY3, XAF1, CMAHP, PLXNA3, VASN, FARP1, N4BP2L1, TNIK, RNPC3, ZNF676, AUTS2, ALPK1,
GPRC5A, RP11-255H23.2, PPP4R1, TMEM98, CARNS1, EML4, PNISR, MRC2, COL10A1, WDR86, SNX25, CCND2, RAB7B, RTL4, PPP1R9A, COL16A1, MYO1G, CLU, RAB27A, CHD4, RXRG, EGFEM1P, NAB1, RELCH, CDH3

Transcription factor: ARNTL (basic helix-loop-helix ARNT like 1)
